Organism: Homo sapiens
Source: Enrichr library Pfam Domains 2019
Set type: genes whose proteins contain a domain or belong to a family
Resource: https://pfam.xfam.org/

Genes (34):
CELSR1, CELSR2, CELSR3, CNTNAP1, CNTNAP2, CNTNAP3, CNTNAP3B, CNTNAP4, CNTNAP5, COL11A1, COL11A2, COL24A1, CRB1, CRB2, CSPG4, EGFLAM, EYS, FAT1, FAT2, FAT3, FAT4, GAS6, LAMA2, LAMA3, LAMA4,
LAMA5, NELL2, NRXN1, NRXN2, NRXN3, PROS1, SLIT1, SLIT3, USH2A

Gene set: Laminin G 2
